Organism: Homo sapiens
Source: ChEA3 tissue library, innate immunity
Content: genes co-expressed with the factor in samples of this tissue

Co-expressed genes (300):
CFAP47 RPS4XP5 NBEAP1 TPTE TYR KRTAP5-11 DNAH6 FREM3 DSG4 CALCB RP1-197J16.2 ADAM2 RP11-766F14.2 ZNF345 RBMY2FP OR7E111P AC245015.1 RP11-467J12.2 SMCO1 TMPRSS11GP TCP11 SPATA31D1 RP1-151B14.9 SLC9B1P4 CEACAMP10
COPS5P1 AC105342.1 RBMY2BP HNRNPA3P11 RPS3AP34 CATSPERT RP11-536C10.20 RP11-440D17.6 RP11-216M21.4 SPATA31D3 SPATA31D4 AC016561.1 GRAMD4P7 ISCA1P2 RBMY2AP RBMY2CP RBMY2DP LDHAL6EP ZNF500 RP6-22P16.1 CTD-2026G22.1 DPRX ELOBP4 GRXCR1 RP11-1079K10.1
AC006366.3 DEFB122 RP11-54I5.1 MAS1LP1 KRTAP9-1 OR2K2 CTB-25J19.1 MTCO1P17 SAR1AP3 CH507-210P18.3 RSL24D1P11 MTATP6P27 CH17-13I23.1 AP004289.1 RPL12P42 KRT35 DNAJA1P5 FRG2KP RPL7P56 CFL1P6 SRP72P2 RP11-404K5.2 SIGLECL1 FOXD4L4 RP11-390P2.2
GOLGA8VP RTP1 ANKRD18CP FAM110C CILP TLK2P1 CTC-448F2.6 PGAM1P7 NHP2P1 CHCHD2P9 R3HDML CNTNAP3P5 MTND3P24 KRTAP9-8 RP11-266L9.6 NBPF7P SCML2P2 TLL1 RNF17 ATP12A ALG1L6P RPSAP14 MTND2P19 PGAM2 RP11-566K19.9
UPP2 RP11-403I13.4 RP11-294C11.2 RP11-23J9.6 RP11-350E12.5 DCDC2B HCG9P5 CTC-258N23.3 TCF3P1 LETM1P2 ANGPTL3 SLC5A11 AC005255.6 SSX3 SSR1P1 HSPB9 OR5AC2 SDCBPP1 DNAJC19P5 LRRC71 SCGB1D1 RP11-512G4.1 GTPBP3 RP11-697E2.7 DDHD1
TMPRSS15 ZNF214 NOC2LP2 GOLGA6L7 TMPRSS2 SHBG PPP1R26P1 IQCF3 TRIM77BP ZNF572 RP11-1109M24.13 LY6G6E BFSP2 MTND6P19 GRK7 PA2G4P4 HIGD1B TPM4P1 RP11-526D8.7 RP11-532L16.1 AMY2A NOC2LP1 RP1-261D10.1 KRT8P32 PARP15
CCDC158 PTPRQ ABO NDUFB5P1 RP3-454G6.2 FBXO15 SEPTIN7P1 VN1R7P PAX6 AL596220.1 PCDHB13 OR5M3 BNIP3P34 ALG11 WASHC2FP RPL7AP61 KRTAP1-4 AC016907.2 NANOGP1 PRAMEF10 RP11-481L19.3 NEMP2 RP4-800G7.2 RP11-745K9.2 ZNF877P
RP11-463J7.3 IL9RP3 MTCO3P46 RP11-11L12.2 L3MBTL2 RPS26P28 RP11-417D4.1 GU182343.7 MAEL RP11-486M3.2 RP11-1315F8.2 CDY22P RP11-962G15.2 FAM30B CLDN8 SETP11 OR5D17P RP11-754I20.1 CDC7 MTCO2P21 TRIM60P15 UGT2B29P SOWAHA AC132479.4 OR4N1P
DNM1P46 FAR2P1 WBP2NL SLC9B1P1 PRAMEF33 RPL35AP18 OR1D3P CDHR2 OR4A12P TRIM51DP OR5M11 HTR1D C2orf69P4 ATP5F1EP1 OR2AH1P RP11-1082I11.2 MTND5P18 TMEM179 XXCOS-LUCA11.5 C3orf85 BEND4 AC004019.10 NT5M OR13Z3P AGAP4
MUC4 OTOGL OR8H2 QRSL1 AC079807.3 KRT74 HEPHL1 ADH1B MTND5P4 PPIL2 NOL8P1 RPL7P15 MKRN9P RP11-674I16.1 USP9YP2 RP11-318C24.1 AC012075.1 RP11-187E13.3 CCDC185 OR5B21 TAS2R30 OR51B3P AK6P1 UBE2V1P3 AGTR2
AC005559.3 RP11-174C7.3 RP11-525E9.1 CCT6B LAMB4 MTND6P10 RP11-12J10.3 GS1-345D13.1 RPL21P112 ANKRD18B ANKRD36BP2 OR51A1P SLC47A1P1 PABPC4L INTS7 TRIM60P13 PDE6C RP11-212D19.4 MRPS17P5 CPA2 ZBTB20 GRHL2 WBP1LP12 CCDC171 TCAF2
BRDTP1 PCDHA9 MTND1P24 NLRP11 MCHR2 MAGEC1 RP11-266I3.1 RIC3 TRAF5 TCP11L2 ARGFXP1 RPL13AP6 SPO11 PLA2G10 UBTFL7 RP11-462D18.2 RP11-12N13.2 DOK7 RANBP17 RP11-23J9.3 KIF6 OTUD6A FRG2C MTND2P33 KCNV1

Transcription factor: PAX1 (paired box 1)
